NLRP3 inflammasome complex assembly (GO:0044546)
Mus musculus, miEAA, GO Annotations indirect mature

microRNAs (2):
- mmu-miR-7a-5p
- mmu-miR-124-3p
